Organism: Homo sapiens
Source: Rat Genome Database disease ontology annotations
Evidence codes: IAGP association of genotype and phenotype

Genes annotated directly (4):
- GRIN2A (glutamate ionotropic receptor NMDA type subunit 2A): IAGP from ClinVar; IAGP from OMIM; IAGP from ClinVar PMID:16199547; 11 more
- ITSN2 (intersectin 2): IAGP from ClinVar PMID:25741868
- NEXMIF (neurite extension and migration factor): IAGP from ClinVar PMID:23615299
- SCN2A (sodium voltage-gated channel alpha subunit 2): IAGP from ClinVar

Disease: Focal epilepsy with speech disorder and with or without impaired intellectual development
Identifier: DOID:9002510
Synonyms: FESD; Focal Epilepsy with Speech Disorder and with or without Mental Retardation; focal epilepsy with speech disorder with or without mental retardation; GRIN2A-RELATED CONDITION; GRIN2A-RELATED DISORDERS; GRIN2A-RELATED SPEECH DISORDERS AND EPILEPSY
Parent terms: is a intellectual disability; is a focal epilepsy; is a speech disorder
